# bladder

Organism: Homo sapiens
Source: Harmonizome dataset TISSUES Text-mining Tissue Protein Expression Evidence Scores
Set type: tissue
Association: protein-tissue associations from automated text-mining of biomedical literature
Measurement: association by text-mining

A membranous sac in animals that serves as the receptacle of a liquid or contains gas. (BRENDA Tissue and Enzyme Source Ontology, BTO_0000123)

Genes (2044):
CCK, TP53, ZNF135, UPK2, CASK, KLK3, KRT20, TAC1, UPK3A, FGFR3, AVP, HRAS, KRT7, CCKAR, TACR2, UPK1A, CDKN2A, SERPINB3, TRPV1, CDH1, ERBB2, CALCA, EGFR, NGF, SST,
ALPP, MLN, ALPG, ALPL, SMUG1, BIRC5, P2RX3, GAST, PCNA, CCND1, PTGS2, KCNMA1, P2RX1, GSTM1, TACR1, PDE5A, KRAS, ENO2, ELAVL3, KNG1, UPK1B, ALB, INS, NRAS, MUC6,
CHRM3, GSTA1, SYP, GSTA3, GSTA4, GSTA2, MUC1, TRPM8, PPY, PDPN, IFNA2, DNAH8, NAT2, VIP, CHGA, NPS, CYP7A1, NAT1, MUC2, HPD, CASP3, CCKBR, GRP, PSCA, GSTP1,
RB1, MDM2, TRPV4, ACP3, RASSF1, HBEGF, BAX, AKT1, ADRB3, P2RX2, GSTT4, GSTT1, SLC10A1, GUSB, TYMP, CDX2, AFP, NPY, FHIT, MUC5B, FN1, B4GALT5, TSPO, GJA1, MCRIP2,
CNTN2, TRPA1, ESR1, MLH1, CDKN1A, MMP9, ZNF77, SMTN, KRT8, MSH2, AR, DAPK1, GOT2, ACHE, PPIG, MYH11, CFTR, TERT, FGF2, MKI67, PTEN, CD44, IL2, UCA1, STK10,
NR1H4, GGT1, MMP2, HBA2, CD79A, SLC16A11, ADRA1D, FGF19, CALD1, PIDD1, E2F3, FOS, GOT1, CRP, TGFB1, SHC4, HBA1, PPP1R14A, FOLH1, SLC10A2, TNF, TYMS, SLC18A3, MTOR, NBL1,
NME1-NME2, CYP1A2, CD82, HYAL1, TAGLN, IL6, AASDHPPT, ABCG5, MIB1, TACR3, CD34, PPL, NKX2-1, XPC, HMBS, ABCG8, IFNA1, CDK4, CYP2D7, CAV1, ADRA1A, GATA3, FGF1, GPBAR1, KRT5,
NHS, ALK, CYP2D6, CYP1A1, GART, CDKN1B, ANXA5, SPINK1, GLB1, TNFSF10, KRT18, B2M, CAT, ARMC9, TRPC7, VEGFA, TH, APOLD1, NME2, S100A9, DNA2, KRT19, MIR145, UBD, STEAP1,
BCHE, MMD, CFH, GAL, CALM3, CALM2, MUC4, ZDHHC11, CALM1, STING1, CKAP4, CEACAM1, MYLK, NF1, MPO, SOD2, XRCC1, SP6, TICAM2, CA9, IFNA21, CLEC2B, NCAM1, ODC1, SYNPO2,
AQP1, CD4, IGF1, AQP2, PIK3CA, CHAT, JUN, DSP, IFNA17, CDH2, NQO1, AS3MT, PCYT1A, FGFR2, CD68, RUNX3, BIRC7, NOS3, KRT14, SNX31, HSF4, WIF1, PLA2G1B, ABCB4, NMU,
EDNRA, ACE, GCG, PAX8, PGR, ESR2, ADCYAP1, CDK2, F8, B3GAT1, PIGU, ANKRD11, CTSD, HM13, LPP, FGF7, EDN1, F2, DSG3, IGF2, APP, NTS, PPARG, SFN, MYL6,
NOCT, PYY, TJP1, MGAM, NPPA, THBD, MET, STAT3, ERCC2, HIF1A, MUC7, PARP1, AMD1, MAGEA3, MYOCD, CNR1, TLR4, PTGS1, UMOD, CASP8, IL1B, MIF, ENTPD2, MYL12A, BTC,
C1QL2, PLAU, ARHGEF1, PPP1R12A, ERBB4, CXCL8, CTNNB1, ZEB1, TRPV2, BCL2L1, HP, BDNF, SLC12A3, GJC1, GUCY2C, MIR100, HPR, NPR1, AQP3, EGFL6, MSH6, AMACR, ERAS, ITGA2, KRT13,
ICAM1, UPK3B, EZH2, CYP4B1, ATP12A, XRCC3, ABCB11, ATP4A, CLVS2, ARHGDIB, BCL2, REN, LCMT2, GGT2P, F3, CCNE1, SRC, PLAAT4, CTSB, COL18A1, LOX, CASP9, PTHLH, PTCH1, CS,
TGFBR2, CNN1, KCNN3, SHH, LRIG2, CLEC10A, PER1, EIF3A, PAX2, RYR1, CCNB1, DECR1, CLEC3A, CD6, DAB2IP, APOA1, FRY, FLNA, MLNR, PPARA, GPR87, FZD8, UST, PTH, DHFR,
BCR, ACTA2, NMB, ERBB3, EPCAM, CAV3, MIR133B, WDFY2, CDKAL1, DEPDC1, CSF2, LEP, SPAM1, CPPED1, GPX1, FOXF1, PRRC2A, HTR3A, FGFR1, DPYD, ACTG1, PDE4A, LZTS1, HLA-C, GAPDH,
ZER1, NDUFB8, CYP1B1, CD226, XIAP, VPS72, IGFBP3, ERCC5, ABCC3, HPGDS, DNTT, LRP4, GSAP, LYZ, GSTM2, SFRP1, NOTCH1, PTER, SCN10A, MEOX2, TIMP2, VEGFC, HEPACAM, UMPS, CCND3,
SACS, RARB, H3-3B, H3-3A, PTGER4, LCK, CDH13, ADCY2, CDC25C, EDN3, HSPA4, PDGFRA, TTR, SCIN, MAGEA4, GPX5, MCM5, DEFB1, MME, WT1, GPX4, DBH, SLC2A1, ECI1, SAYSD1,
H3-7, MMP1, FGFR4, XRCC6, CD27, JUP, FOXA1, IFNB1, MIR21, APAF1, ADRB2, NAPSA, HPSE2, TACC3, IL1A, P2RY6, ABCB1, ACTB, CKS2, ZDHHC2, CD99, S100A4, MCM7, DSG1, MSH3,
GSN, BMP4, MDK, GABBR1, TAC3, FLT1, RAB27B, ARID1A, SPRR2G, PGRMC1, PLG, FAXDC2, CTSE, VCL, CLDN4, GAN, FASLG, FXYD3, TMED5, POGLUT1, LPA, POR, CYP27A1, CDIPT, EIF2AK3,
MB, GSR, PNOC, EVPL, TF, MIXL1, PXN, APOB, LPO, BMI1, KLB, ARHGEF12, THAP3, PODN, P2RX4, SDHB, DELEC1, MCM2, TPM1, PER3, AMFR, SOX4, FGF4, OGG1, ACTG2,
ATG4C, FSCN1, TBL2, LMO7, MAGEA8, ILK, GLIPR1L2, LAX1, PTK7, ATM, TAP1, MRE11, EREG, TGFBR1, CAGE1, LAP3, TRPM4, CA1, CCDC18, ANG, GPI, AQP5, HSP90AA1, SLC14A2, FBXL20,
VIPR1, DNMT1, B3GAT2, TP63, APOE, AGR2, NAA80, GLI1, CYP2E1, S100P, LGALS3, ELN, CES1P1, CYP3A4, ARSA, UBA52, PMS2P1, PNLIP, FGF10, DES, KDR, PPT1, LOXL1, THAP7, COX5A,
GNRH1, SLC35A2, HLA-A, TIMP3, TRBC2, POMC, CDK1, S100A8, HMGCR, KIT, SERPINB5, ZBTB4, CRYZ, EIF4EBP1, PTPRC, ABO, PRRC2C, NOS1, OCLN, ZNF347, EZR, DEK, IDO1, THBS1, SCPEP1,
SNAPC4, HGS, LIG3, FUT4, DNMT3B, CP, ADD2, CCL2, ELP1, ZHX2, ACOT7, UGT2B4, MTHFR, DYNLRB1, EPGN, CFLAR, PSENEN, EDNRB, RNASEH2A, PDYN, WWOX, CYP8B1, CSN1S1, UBIAD1, HTR1A,
VWF, CD9, BDKRB1, ANK1, SIRPA, CAV2, SKP2, SMPDL3A, MNX1, NDUFV1-DT, GNAS, CA2, SUFU, ZNF154, DAP, NGFR, PER2, WEE1, CTAG2, CLDN7, AURKA, DCAF11, TPM3, HAS1, TARS1,
CCN2, NR1H3, TFRC, EDIL3, ZNF189, DNM2, TFPI, CCNA2, PLAT, SPSB1, PGF, BLTP1, HDAC9, MPP7, RALA, PMS2, PMF1, TXN, SPARC, DNAJC4, CCND2, DKK3, GALNT1, HGF, TPBG,
CXADR, SORBS2, PBRM1, TWIST1, BSG, RET, FTH1, DACH1, IGLV2-14, LTO1, GFAP, DACT1, SNAPC2, LRIG3, NT5E, FABP4, HEBP1, AHR, GDNF, PPP6R2, IL4, CAMP, CPSF2, SPRYD4, ROCK2,
AKR1B1, PDGFB, TSHZ3, RREB1, NOS2, CDA, ADA, P2RX7, CXCL14, LIMS2, NDUFS4, BEST1, WIPF2, GSTM3, KLF5, SRY, FGF3, RALGAPA2, BCKDHA, CHRNA4, POLR1E, NPC1L1, ASXL1, SLC14A1, LIMS3,
VDR, IGHG2, HRH1, MAGEA10, MPP1, CD24, CTSA, BLCAP, TIMP1, TNC, ASIC1, CEP63, FGD1, SLC71A1, ARHGEF11, KMT2A, EBAG9, MTUS1, BAGE2, MTDH, PIP, ERCC1, SOBP, ZEB2, GPC3,
IGLV5-52, GATA6, CST3, ITIH5, DYNC2I2, ACOT13, RAC1, PRB2, COL3A1, NMT1, H2AX, CA6, AQP4, SETD7, SFRP4, ALKBH8, AQP10, ZC2HC1A, NRTN, MLANA, FTL, CRH, SDC1, DICER1, HRH2,
MTSS1, SPP1, CAVIN1, SRSF1, S100A10, PTGIR, UGT1A4, STAG2, XPA, HMGN2, LPCAT4, ABCC8, ADRB1, SFRP5, PPFIA1, BECN1, HSPD1, PBLD, CDC50CP, ATP11A, CASD1, BUB3, DCC, TBXT, SMAD4,
PIGS, CYB5A, UNC5D, TP53INP1, MUC3A, PTGIS, CDKN1C, UGT1A9, EIF4E, CHRM2, RAC3, IFNL2, SSTR1, CTSC, ABCG2, ANPEP, PPARD, AMY2A, CYP2B6, MGP, CYP4V2, TFE3, MAGEA9B, MAGEA9, EIF3B,
GAP43, SALL4, CHM, EIF5A2, SERPINB2, KCNK16, MDH2, CDH11, AURKB, KCNK17, AADAC, TOP1, HCN3, SLC33A1, P2RY2, NF2, PTGES, HS3ST3A1, MDH1, IVL, IFNLR1, F9, RASAL1, AQP8, ROCK1P1,
CIP2A, NID2, ANO1, CST5, MMP7, KAAG1, SOCS2, USP7, REG1A, DHRS9, SPAST, ASPSCR1, HOXA13, KRT17, CSNK1G3, GLIPR1L1, UGT1A1, TBP, S100A11, AREG, MAPK14, AMER3, KITLG, LZIC, LDHA,
ANXA1, HAS2, HLX, AQP7, NUMA1, L1CAM, MED19, ADIRF, PRSS21, TMEM11, TGFBI, SESTD1, GBE1, OR10K2, LTA, MAEA, FSCN3, SLC4A2, RAD50, RALB, PRKDC, GPR173, ELOVL6, METTL13, PKM,
CMIP, NIPSNAP2, CNTNAP3, KLHL27, MT1B, IDH1, MCM8, SLC25A16, EPAS1, SPRR2B, HMGA2, CDC25B, ANLN, MIR96, SOX17, FSCN2, PLAUR, MIR10A, PFDN2, PLK1, TRPV3, SLC25A19, MSI2, MUC20, BRCA1,
ANXA2, CLPTM1L, LIMD2, KDM6A, CMA1, TMEFF2, CSF1, UCN, APEX1, SREBF2, STRN3, LIN7C, MAGEC1, FUBP3, CDH3, ALKBH1, CHRM4, FHDC1, CT47A9, LRIG1, ERCC4, CFC1, TRMT9B, HAND2, ROCK1,
ARNT, KCNK4, RPL3, TNFRSF1A, SLC27A5, SP8, SLCO6A1, MT1E, GSTO1, GREM2, ATP2A2, KCNG2, EIF3G, MPHOSPH6, TRBC1, KDM5B, EIF3E, SNORA25, DLGAP5, HPGD, SKAP2, CRK, CXCL12, SMAD2, MDM4,
NFAM1, REEP5, OR10T2, DCN, RNASE3, NMNAT2, NCAM2, NDRG1, NLE1, EPHA2, ARNT2, A2ML1, RPP40, XPO5, SP9, GBA1, KLC2, PCDH17, TRPC4, DHRS2, MYCL, STPG1, STOM, SH3BGR, F10,
SDHD, RNASEL, CRAT, TPSG1, ACRV1, BAAT, CXCR4, GJB2, LOXL4, SRF, CKB, RNF25, LRRFIP2, KCNK10, FLI1, FGB, CSH1, GRHL3, HLA-DQB2, ALDH1A3, MYOG, XKRX, ARTN, MGMT, MIR222,
AP5Z1, LY96, SAA1, KRT15, GHRL, RNH1, CD7, PTDSS1, LGALS1, AP1AR, ELF3, TGFA, CCNH, CADM1, TOP2A, NTF3, CHD5, NNMT, KEAP1, DROSHA, PANX1, PROM1, MAPK8IP1, PERP, KAT8,
ARL2BP, DIAPH1, MMP14, NDUFS2, DCK, REG4, CPSF3, TNKS, APRT, CD22, PPP1R14B, TEP1, HMOX1, BBS2, HNMT, PTN, KCNJ11, FANCF, PYGB, COL1A1, MCM3, CSN3, PYGL, ARHGAP12, SSTR4,
MIP, GRM5, ADORA2B, HSPA9, PTGDS, NPR3, SRI, CASP7, ATP2B1, RYR2, MAP1LC3B, ARHGDIA, REG3A, OPRM1, PYGM, ACTN1, CXCL10, LAPTM4B, EVI5, IFNA6, C1QTNF6, FCGBP, MZF1, AK3, ZFX,
RPL5, ITGA3, CRBN, TRO, CUBN, IGKV3-20, DNMT3A, AIFM1, HMGN5, WDR1, PSME3, PCBP1, MYEOV, SOCS4, SOCS7, CSF3R, ANKRD6, ERRFI1, PLAGL2, TIPARP, TUG1, USP22, MT3, GDI2, ZYX,
USP9X, CSTF2, GOLGA5, CLIC1, DOCK1, AHRR, IFI16, F7, SH3GL2, SFI1, ATOH8, NR0B2, CSF3, ATP8B1, PPM1D, IL3, ANXA3, TPX2, GPC1, SLC7A5, DPPA4, CLINT1, CGB7, CGB5, PML,
GLUD1, CGB3, CGB8, B3GALNT1, UNC5A, BRAP, SLC2A10, NUP107, TFPI2, BCLAF1, RGMA, DIABLO, AGR3, ART1, SLC12A2, IL32, HNRNPK, NAV3, CASP2, MTA1, CNTN3, SERTAD1, ID1, TGFBR3, HIPK2,
AKT3, OPA3, SLC23A2, ANXA8, PPP1R13L, SGCD, NFE2L2, LUC7L3, NFE2L3, MYL11, MIR19A, FOXQ1, PLCE1, EIF3M, PVALB, ING4, IGFBP7, IL20RA, AGAP2, CHUK, MSN, PHLPP2, KIR3DL1, LRP2, LYPD3,
RIPK1, BRMS1, TUBA1B, MORF4, CNOT1, CPSF1, BRMS1L, CDC6, SLC2A6, NBN, PGK1, GKN2, ARHGAP35, PLEKHB1, BHLHE22, MAP2K3, HAT1, RALGDS, TNFRSF10B, FNBP1, IGF1R, HOMER3, ATP2C1, SAA4, CRIM1,
LRBA, NR1I2, HNF4G, POU6F1, SNAP25, MICB, QDPR, UNC5B, PRAMEF12, FOXA3, IRF9, TPI1, SCAMP1, MEFV, CACNA1S, ETS1, BID, EOLA2, ENTPD5, TBCE, PHF12, STAM, IK, MYH10, UBE2C,
MAPK8, IMMP2L, MTTP, DDX47, ABCA1, CD74, FZD5, KAT5, WNT5B, POGK, NPHS1, EFNA1, RPS6KB1, VEGFD, RHOF, PDZD2, BHLHE41, RHBG, RAB1A, ESRRB, BMP10, ZBTB7A, CDK6, RBM3, ODF1,
FADD, TMEM51, CDC7, PPP3CA, FGA, PROM2, MYL3, RAB25, PLS3, MANF, KLK1, SIM1, MYL12B, RPE, CCL22, ZFPM2, PLBD2, SMARCA2, NFKBIA, SCNN1A, HARS1, TPCN2, ABCC2, POU3F3, BNIP3,
SAMM50, LRRC28, CCNB2, MANEA, KCNJ8, NRG2, PRKAR1A, ATP6V0A1, FOXG1, ASPA, MAP4K1, TIE1, PGLYRP1, SLC27A3, SCO2, SFTPD, WNT7B, KRT86, F2RL1, MAD2L2, OR51F1, PRIMA1, A4GALT, TRIP10, COL5A1,
SPR, LGR5, SPAG7, PARP15, TBK1, TBR1, KCNQ4, ABCB6, KRT10, MAPK10, NPM1, BTG2, TBX3, KCNA2, CIRBP, EVC, FBP1, FOXM1, UHRF1, C11ORF48, MX2, ACER3, MIR214, PURA, MALL,
ERV3-1, COL11A1, RNF112, FOXP1, MYH6, CERS4, MYCN, GGH, SLC51A, FOXO3, TYK2, MRPL12, AMELY, ZFPM1, GATA4, CTTN, NFE2, AMELX, PBX1, FABP6, KCNN2, IGHV3-30, GCOM1, POU3F2, MYLK3,
PECR, BANF2, HES1, SCNN1B, WNT2, HNRNPAB, NBPF8, H1-3, TLNRD1, NR2C2, DHCR24, VCAM1, SCX, CYP20A1, TREH, HTR3B, HAS3, LRRC4, SPG7, GZMM, PODXL, SIVA1, FAT4, OR2AG1, RPS24,
PNMA1, LMAN1, COG1, SEPHS1, ALDH1A1, TNKS2, IL21, CPM, PLA2G6, SGCB, SRPRA, UCHL1, PSMC6, BRAF, MACC1, MYL2, KCNQ1, HMGB1, KIF20B, CSK, TMEM126A, SH3GLB1, UBXN4, MYBPC1, NLK,
HOXB2, TNFRSF10A, KCNQ2, KCNG1, MYF6, STK24, NAPEPLD, CDC25A, PGGT1B, PTPRN2, P2RY1, HMX2, FGF9, EPHA7, RFXANK, HOMER2, DDX46, CEP43, KCNB2, PAK1, SLC51B, ABCF1, IL17F, DAG1, HCN2,
CHAD, SELE, MYO1A, PMS1, MRPS15, PTPRF, AP4M1, PTPN13, DUSP1, COL6A1, PRDX2, CNR2, PYM1, NEUROD1, NEK6, ALDH1A2, FLT4, BPTF, FOXA2, DDX39A, H2AC6, VDAC2, CASP10, ABCC4, COTL1,
EPB41L1, HRC, NR1I3, ZNF175, REST, SV2A, SLC8A1, ERMAP, UGT1A3, DUOXA2, LEF1, LALBA, CHST7, CYBB, SGCG, MFAP2, ASIC3, SULT1A3, ADSL, SMARCAD1, NFATC3, HDGF, TBCC, ARSH, SERPINE1,
GAK, MRPS7, TRIM37, KRTDAP, ATR, AADAT, DST, ATP5PF, PZP, AP1S1, SIRT1, HIC2, STK26, RASAL2, TNK2, LCA10, KIR2DS4, RAPGEF1, NCOR1, DDAH2, MYBL2, HTATIP2, C4A, PTK2, GLYCAM1,
SOCS3, PTPN23, SLC7A3, KISS1, ELAVL2, TUBB, ENDOG, TRAPPC10, BUD23, PLPP1, PLD2, YRDC, CDK5RAP3, C19orf48P, H1-5, NR1H2, FBLN1, HEMGN, SPTA1, MRPL58, RYR3, SNCG, MBTPS1, RPRM, CHST3,
KIF16B, ERP29, EFNB1, NFKBIB, CBLIF, COL12A1, SLCO1B1, PTPN21, PAQR3, LGR4, FUT1, ACOX2, TRAF2, HSPA8, CD33, SLCO1B3, NEDD4L, MCCC1, PKN3, ATP13A1, DPAGT1, CMAHP, GFUS, PRDX1, LPGAT1,
PHEX, CX3CL1, SERF1A, SERF1B, PCSK9, SCNN1G, CDX1, EFS, ELP2, KLK2, KCNK9, BAIAP2L1, GIP, ECE1, PPP2R2A, SLC7A2, CAMK2B, AQP12A, KCNN4, TNN, ACOX3, SLC35E2B, TRIM22, AKAP13, MAPK12,
SYMPK, DDX21, S100A6, RAP2B, RAB1B, SAR1A, TCL1A, ARF3, ST8SIA6, ENPP7, NKX2-8, CDK7, ARHGEF4, RPL7A, SULT1A4, MAGED1, DIXDC1, ADAM10, SORT1, CX3CR1, CLIC3, COL4A3, ENPEP, PARP4, SERPINC1,
PCDH1, SH3BGRL, ENGASE, FEZF1, SLCO4A1, ANAPC1, NEUROG1, THOC1, AKR1D1, CRKL, LCN6, SOAT1, NACA3P, BATF2, SOAT2, CSE1L, CDH5, CALR, CA4, RASGRP2, SYNGR1, ERH, NUPR1, SLCO1C1, RGMB,
CD59, ODF2, CPLX2, PRDM6, PKN2, XAF1, C3, HLA-DPB1, ASXL2, UGT1A5, MRS2, CHST2, GLRX, HBD, CCDC34, CAPNS1, MADD, INF2, BAP1, STX12, LAIR2, STARD10, KDM4A, MARK3, MIR203A,
NPTN, RRS1, PEX2, CDK10, MT2A, GBP5, PEG10, NASP, CUTA, LPCAT3, LACTB, SLC35A3, ZNF85, LCN8, DDOST, CCNF, PHB1, SLCO2B1, LUZP4, PEX10, NEK8, SP4, SLC7A7, GAS1, TSG101,
GLRX5, OPHN1, S100A13, MT1A, NACA, NOVA2, WTIP, GSX1, ACOX1, TUBE1, SULT1A1, SLC7A6, SUB1, MARCKS, LIAS, SALL3, AFMID, COL11A2, WDR72, CA14, SMC1B, PRSS1, SLC7A1, NFKBIE, STARD5,
AGER, PITX1, SUCLG2, SLC6A1, KIF11, HOOK1, PRSS8, BCL2L12, NDUFAB1, SNPH, KRT77, NMT2, EPO, PTPRS, PLCB4, ZNF484, STK25, NBR1, RFX6, COG2, CLPS, SEMA5A, SLC5A12, ARPC5, GZMH,
RNMT, RIGI, NENF, FKBP1C, MBOAT4, PNP, SLC7A4, ASAH2, MTAP, PSG5, ECE2, SUZ12, RELN, GLO1, AP1M2, LDLR, DCTN2, SMPD3, COL11A2P1, SDC4, DEFB106B, MGAT5, BAG6, IL18, ACCS,
SLC47A1, PKN1, SLC25A26, HADHA, EPX, SCARB1, PROS1, BEND3, ARHGEF25, RIPK3, PTPRCAP, RRH, AP2M1, TNS1, CDC27, COL4A2, ATF3, MAP4K4, LAIR1, TXNRD1, EGR1, HBB, NELFCD, TST, CLU,
TLR8, PRCP, LRP1B, EGFL7, AQP6, COLEC12, LGALS7B, SNAP91, CD109, CNOT2, CXCR6, C1QB, PKP3, HNF4A, HFM1, CHFR, FEZF2, SLCO1A2, EIF2S1, RHOBTB2, GZMA, FPR1, H2AZ1, CD2, CDKN2B,
CLSPN, CD40LG, CYTIP, YBX2, SENP6, BEST4, HNF1B, CREG1, MBTPS2, DLEC1, RIOX2, PDIA2, SMARCA4, ULBP2, EGLN2, BORA, KCNA4, CEL, SMC1A, PA2G4, HPSE, NPY1R, SLC6A2, CCNA1, PDE9A,
ATG5, NR4A2, KDM1A, ABCE1, HSD17B4, RND3, HLA-B, CA7, OS9, PHB2, SLC5A7, GLP2R, CD1E, HADHB, PHLPP1, G6PC1, GIPR, AGPAT2, PSD, OAS1, SUDS3, FECH, LAMA5, MMUT, CD40,
EP300, AKT2, CCN5, FOXO1, OSCAR, GCH1, TMED10, ENO1, PRKCA, CCT2, DDIT3, STARD4, CPOX, SESN2, YY1, CHRM1, KRTAP11-1, EXOSC4, ASMT, NEU3, OPCML, TYR, DDC, MST1R, FHL1,
HEATR6, SULT1E1, IRGM, FAM131C, HNRNPF, E2F1, ULBP1, RGS6, TRIM29, BIRC2, GSTO2, RAB12, MMP13, CARS1, HHEX, KCNQ5, ATG12, CCDC85B, SSX2IP, ATP2A3, TMPRSS2, ACP2, ITGA6, ARFGEF2, NOTO,
TUB, IKBKB, H4C3, H4C2, H4C1, H4C6, H4C5, H4C4, H4C12, H4C11, H4C9, H4C8, H4C15, H4C14, PI3, H4C13, ZNF35, H4C16, COBL, GIPC1, MT1F, TRIB3, NOX5, CLTC, GPRC5A,
CLCN6, TNXB, KDM5A, WNT5A, FAP, RSF1, EGLN3, IGLV9-49, GRB2, LRP5, PF4, KCNA6, BUB1B, SELENOS, TNFSF15, ITGB3, APOA2, PTPN1, TNFRSF12A, MVP, NDRG2, CXCL16, TMEM245, H2AC14, H2AC7,
H2AC12, RAP1A, H2AJ, MMP19, NEUROG3, PSAT1, SET, KLRC3, NTF4, SLC29A3, BLMH, MACROH2A2, NKX2-2, MFN1, ST8SIA2, KIR2DL4, H2AC17, ZC3H12D, UBE4A, H2AB1, H2AB2, GP2, H2AZ2, MPZ, ITM2B,
GSK3B, H2AC11, AMER1, SORD, EPHA1, SHMT1, CACNA1C, CHD4, FYN, GPT2, RASD1, VASP, TNXA, ACAA1, H2AC8, H2AC4, GEN1, AKAP17A, TIRAP, FGFRL1, MBP, HBP1, WNT6, FERMT2, CAPG,
PARP3, PTPN3, AFDN, DCDC2, GBP2, TRIM25, S100A2, SP1, ACTN4, TFCP2, SIRT2, RHOD, DAO, HDAC1, MYF5, HTR7, FOXP3, HDAC4, CBR1
